Organism: Danio rerio
Source: FishEnrichr library Phenotype GeneRIF
Set type: genes linked to the term through PubMed papers that mention both

Genes (18):
cers1, cetn4, csad, dio1, dio2, dio3b, dnmbp, ift56, lrrk2, mecom, metap2b, notch1a, pkd2, septin6, slc12a3, stx16, vhl, yap1

Gene set: pronephric duct development
